ZNF713 (zinc finger protein 713)
Homo sapiens, ChEA3 tissue library, cervix

Content: genes co-expressed with the factor in samples of this tissue

Co-expressed genes (300):
ZNF793, SAG, C2orf81, CYP1A2, USHBP1, TMEM130, PABIR3, SLC7A7, GTF2IRD2, SLC11A1, SVOP, BNIP3P37, ZC3H12D, CHST5, ATAD3C, SPN, ZNF567, NPFFR1, ANKRD44, SCARF1, TTC7B, LYPD5, PCDHA5, ZNF430, HAMP,
CDKAL1, RP11-113I24.1, ZNF843, RHOH, FAM221A, GMFG, CLEC7A, FCN1, ARHGAP15, CCDC30, TMEM106A, XKR9, TRIM13, FBXO27, CTD-2521M24.4, AC073055.2, VAV1, PDGFA, TBXAS1, SLC24A4, UPB1, LIN28A, MRPL57, BTBD19, GLB1L3,
FCAR, IGSF6, SH2D3A, LY96, RUNX3, AQP9, ZNF665, USP8, TMEM266, TREM1, LIPT1, MYO9A, IGHVII-30-43, MYO1F, PILRA, TCF23, FPR1, SENP7, ZNF490, ALOX5AP, KCNJ2, LCP2, XPNPEP3, PLEK, CARD16,
P2RX4, CD3D, ATP6V0D2, CKLF-CMTM1, CD28, CD53, NEUROD2, PTPRC, AIF1, CTSS, SNX22, RAB21, FCGR3A, S100A12, ATP1A4, NCF2, TYROBP, CPPED1, PTPN2, BCL2A1, ARHGDIB, CATSPERG, SINHCAFP3, CFAP97D1, CALCRL,
SLC51A, MEFV, REXO1L1P, ST18, LAIR1, MGAT4A, MAFF, ITGAX, SLC9A4, SLC60A1, CACNG2, LCP1, NLRP3, EVI2A, CCNH, LRRC69, CYTIP, RNASE6, DOCK8, FCRL2, PHACTR1, CD36, GPR85, SELENOK, SIGLEC10,
SP140L, AP4S1, BST1, LY86, RCSD1, SCLT1, ZNF527, FGL2, PLAUR, CLEC4E, TNFRSF9, EVI2B, ST8SIA4, DISP2, LST1, Z97634.3, PIK3AP1, NPL, AMD1P4, CD84, ADGRE3, SLA, LIMS1, RPLP0P2, GLRX,
CD48, TSLIG1, C9orf72, S100A8, SERPINB9, PIGP, ZPR1, ZNF556, KLRB1, PDCD6IPP2, GCA, BCL2L14, MR1, HINFP, HCLS1, GPR84, RP11-588L15.1, LILRA6, RP11-691N7.6, ZNF554, TNFSF13B, ABHD1, QPCT, CFP, ZNF429,
LCMT2, GPR183, FERMT3, CXCL14, TMBIM4, ACBD7, MS4A6A, CLEC4A, CCR1, CRYZL1, SCAPER, RP11-382D8.5, IAH1, NAMPTP1, TLR10, CARD8, ITK, CTB-63M22.1, MRPS17P1, SPINK9, RP11-44F14.1, CSF3R, DDX50P1, KCNG4, DNMT3A,
RPS6P20, RGS2, RPL3P4, RUBCN, CCL5, LYZ, SELL, IL5RA, ZNHIT1, PTPRE, PLEKHA3, RP11-771F20.1, SPIB, IPCEF1, RASGRP3, NFKBID, IL1B, ZNG1E, FGD4, ZNF273, PPM1K, ZBTB8B, FGF23, ACSL1, NSRP1,
CD69, PSTPIP1, BCL2L15, JAML, RP11-586D19.1, TSLIG3C, MNDA, HLA-DQA1, WDR31, AL592183.1, BMPR1B, RNFT1, E2F3P2, RP11-570L14.1, ZNF90, CSF2RB, TAGAP, RP5-1000K24.2, AC111200.2, CD52, ZEB2, GPR65, SLC4A8, NMNAT1, PECAM1,
RGS18, TMEM213, TLR4, CH17-60O17.11, IGHVII-44-2D, UBXN2A, MCF2L2, TBCCD1, MITD1, SIGLEC15, NR1I3, FPR2, SOX11, COX17, CCL3L3, G0S2, SLC16A10, RENBP, WDR17, CPB1, CAPS, FBXO6, AL353898.1, TMEM71, LRRC57,
LILRB2, LPAR4, CD58, USP15, DZANK1, CLEC5A, CMB9-22P13.1, FCGR2B, C8orf34, HLA-DMA, TET2, ZNF788P, AL513523.1, AL513523.2, PIK3R5, CYTH4, ZNF302, LAMTOR5, HCK, CAMK2B, GNLY, SCYL3, RSPH3, RP11-231P20.2, ITIH5
